microRNA set: positive regulation of autophagosome maturation (GO:1901098)
Species: Homo sapiens
Database: miEAA, GO Annotations indirect mature

microRNAs (255):
hsa-let-7a-5p, hsa-let-7b-5p, hsa-let-7c-5p, hsa-let-7d-5p, hsa-let-7e-5p, hsa-let-7f-5p, hsa-let-7g-5p, hsa-let-7i-5p, hsa-miR-106b-5p, hsa-miR-122-5p, hsa-miR-1227-5p, hsa-miR-1229-3p, hsa-miR-1233-5p, hsa-miR-1252-3p, hsa-miR-1253, hsa-miR-126-3p, hsa-miR-128-1-5p, hsa-miR-128-2-5p, hsa-miR-1289, hsa-miR-129-5p, hsa-miR-1293, hsa-miR-1296-3p, hsa-miR-130b-3p, hsa-miR-130b-5p, hsa-miR-140-5p,
hsa-miR-142-3p, hsa-miR-149-5p, hsa-miR-150-5p, hsa-miR-17-5p, hsa-miR-181a-2-3p, hsa-miR-181a-5p, hsa-miR-181b-5p, hsa-miR-181c-5p, hsa-miR-181d-5p, hsa-miR-183-5p, hsa-miR-192-3p, hsa-miR-192-5p, hsa-miR-193b-5p, hsa-miR-196a-5p, hsa-miR-196b-5p, hsa-miR-197-3p, hsa-miR-1973, hsa-miR-19a-5p, hsa-miR-19b-1-5p, hsa-miR-19b-2-5p, hsa-miR-19b-3p, hsa-miR-203a-3p, hsa-miR-203a-5p, hsa-miR-205-5p, hsa-miR-2052,
hsa-miR-20a-5p, hsa-miR-20b-5p, hsa-miR-2116-3p, hsa-miR-212-5p, hsa-miR-214-5p, hsa-miR-215-5p, hsa-miR-218-5p, hsa-miR-222-3p, hsa-miR-296-5p, hsa-miR-299-3p, hsa-miR-301a-3p, hsa-miR-30a-3p, hsa-miR-30a-5p, hsa-miR-30b-5p, hsa-miR-30c-5p, hsa-miR-30d-3p, hsa-miR-30d-5p, hsa-miR-30e-3p, hsa-miR-30e-5p, hsa-miR-3115, hsa-miR-3130-5p, hsa-miR-3135b, hsa-miR-3137, hsa-miR-3151-5p, hsa-miR-3152-5p,
hsa-miR-3160-5p, hsa-miR-3170, hsa-miR-3179, hsa-miR-3187-3p, hsa-miR-3189-3p, hsa-miR-3194-5p, hsa-miR-3198, hsa-miR-32-5p, hsa-miR-324-5p, hsa-miR-329-5p, hsa-miR-331-3p, hsa-miR-338-3p, hsa-miR-33a-5p, hsa-miR-340-3p, hsa-miR-345-3p, hsa-miR-34a-5p, hsa-miR-3606-5p, hsa-miR-361-5p, hsa-miR-3616-5p, hsa-miR-363-5p, hsa-miR-3652, hsa-miR-3663-5p, hsa-miR-3672, hsa-miR-3692-3p, hsa-miR-373-3p,
hsa-miR-378a-5p, hsa-miR-3945, hsa-miR-4252, hsa-miR-4253, hsa-miR-4277, hsa-miR-4294, hsa-miR-4300, hsa-miR-4309, hsa-miR-431-5p, hsa-miR-4430, hsa-miR-4433a-5p, hsa-miR-4433b-5p, hsa-miR-4435, hsa-miR-4436b-5p, hsa-miR-4458, hsa-miR-4464, hsa-miR-4482-5p, hsa-miR-4483, hsa-miR-4487, hsa-miR-4491, hsa-miR-4500, hsa-miR-4505, hsa-miR-4511, hsa-miR-4524a-3p, hsa-miR-4534,
hsa-miR-4640-5p, hsa-miR-4657, hsa-miR-4684-3p, hsa-miR-4701-5p, hsa-miR-4707-5p, hsa-miR-4713-5p, hsa-miR-4716-5p, hsa-miR-4726-5p, hsa-miR-4731-5p, hsa-miR-4748, hsa-miR-4753-3p, hsa-miR-4755-3p, hsa-miR-4757-5p, hsa-miR-4781-3p, hsa-miR-4786-3p, hsa-miR-4795-5p, hsa-miR-4797-5p, hsa-miR-4803, hsa-miR-484, hsa-miR-494-3p, hsa-miR-5007-5p, hsa-miR-500b-3p, hsa-miR-502-5p, hsa-miR-504-3p, hsa-miR-512-3p,
hsa-miR-515-5p, hsa-miR-5189-3p, hsa-miR-518a-5p, hsa-miR-5193, hsa-miR-519d-3p, hsa-miR-519d-5p, hsa-miR-519e-5p, hsa-miR-527, hsa-miR-532-3p, hsa-miR-548aw, hsa-miR-548s, hsa-miR-5587-3p, hsa-miR-5589-5p, hsa-miR-5591-5p, hsa-miR-5691, hsa-miR-5695, hsa-miR-5698, hsa-miR-573, hsa-miR-574-5p, hsa-miR-578, hsa-miR-5787, hsa-miR-584-3p, hsa-miR-588, hsa-miR-595, hsa-miR-6073,
hsa-miR-6077, hsa-miR-6079, hsa-miR-6090, hsa-miR-6131, hsa-miR-615-3p, hsa-miR-619-5p, hsa-miR-626, hsa-miR-644a, hsa-miR-6506-5p, hsa-miR-6508-3p, hsa-miR-6509-3p, hsa-miR-6511a-3p, hsa-miR-6511b-3p, hsa-miR-6512-3p, hsa-miR-6514-5p, hsa-miR-656-5p, hsa-miR-660-3p, hsa-miR-663b, hsa-miR-6720-5p, hsa-miR-6726-5p, hsa-miR-6729-3p, hsa-miR-6744-3p, hsa-miR-6745, hsa-miR-6747-3p, hsa-miR-6748-3p,
hsa-miR-6748-5p, hsa-miR-6752-3p, hsa-miR-6756-5p, hsa-miR-6759-5p, hsa-miR-6762-5p, hsa-miR-6763-3p, hsa-miR-6766-5p, hsa-miR-6770-5p, hsa-miR-6778-3p, hsa-miR-6778-5p, hsa-miR-6784-3p, hsa-miR-6791-3p, hsa-miR-6793-5p, hsa-miR-6801-3p, hsa-miR-6802-3p, hsa-miR-6805-3p, hsa-miR-6807-5p, hsa-miR-6810-3p, hsa-miR-6814-5p, hsa-miR-6817-3p, hsa-miR-6818-3p, hsa-miR-6827-3p, hsa-miR-6827-5p, hsa-miR-6829-3p, hsa-miR-6836-3p,
hsa-miR-6843-3p, hsa-miR-6845-5p, hsa-miR-6848-3p, hsa-miR-6849-3p, hsa-miR-6855-5p, hsa-miR-6858-3p, hsa-miR-6862-3p, hsa-miR-6862-5p, hsa-miR-6864-3p, hsa-miR-6864-5p, hsa-miR-6870-3p, hsa-miR-6873-3p, hsa-miR-6876-3p, hsa-miR-6878-3p, hsa-miR-6890-5p, hsa-miR-7-5p, hsa-miR-7108-5p, hsa-miR-7110-3p, hsa-miR-7515, hsa-miR-7843-3p, hsa-miR-8055, hsa-miR-8081, hsa-miR-8082, hsa-miR-874-5p, hsa-miR-920,
hsa-miR-924, hsa-miR-92a-3p, hsa-miR-92b-3p, hsa-miR-93-5p, hsa-miR-98-5p
